Staphylococcus DHNA-CoA synthase (Stap-coc menB)
Therapeutic Target Database, literature-reported target

Gene: Stap-coc menB
Synonyms: DHNA-CoA synthase; 1,4-dihydroxy-2-naphthoyl-CoA synthase
Class: Carbon-carbon lyase
Function: Converts o-succinylbenzoyl-CoA (OSB-CoA) to 1,4-dihydroxy-2-naphthoyl-CoA (DHNA-CoA).

Drugs by highest clinical status
Investigative: Acetoacetyl-Coenzyme A (inhibitor); Coenzyme A (inhibitor)
